# RP11-545I5.3

Organism: Homo sapiens
Source: miEAA, NPInter mature

microRNAs (5):
- hsa-miR-300
- hsa-miR-374c-5p
- hsa-miR-381-3p
- hsa-miR-409-5p
- hsa-miR-655-3p
